Gene list: eye pigment metabolic process (GO:0042441)
Species: Drosophila melanogaster
Database: FlyEnrichr library GO Biological Process GeneRIF Predicted zscore
Set type: genes predicted for the term from their co-expression with genes already linked to it

Genes (75):
- 18w (18 wheeler)
- Ask1 (Apoptotic signal-regulating kinase 1)
- B-H1 (BarH1)
- B-H2 (BarH2)
- bowl (brother of odd with entrails limited)
- Cad96Ca (Cadherin 96Ca)
- Cad99C (Cadherin 99C)
- CG3632 (uncharacterized protein)
- chif (chiffon)
- chn (charlatan)
- ci (cubitus interruptus)
- Cirl (Calcium-independent receptor for alpha-latrotoxin)
- ck (crinkled)
- crb (crumbs)
- CtBP (C-terminal Binding Protein)
- DAAM (Dishevelled Associated Activator of Morphogenesis)
- DCP2 (Decapping protein 2)
- Dfd (Deformed)
- Delta (delta)
- Dll (Distal-less)
- dlp (dally-like)
- ds (dachsous)
- ec (echinus)
- ed (echinoid)
- Egfr (Epidermal growth factor receptor)
- eyg (eyegone)
- Fas3 (Fasciclin 3)
- Fbxl4 (F box and leucine-rich-repeat gene 4)
- fj (four-jointed)
- ft (fat)
- fw (furrowed)
- fz2 (frizzled 2)
- Gli (Gliotactin)
- GNBP3 (Gram-negative bacteria binding protein 3)
- gukh (GUK-holder)
- hbs (hibris)
- ihog (interference hedgehog)
- Inx2 (Innexin 2)
- Inx3 (Innexin 3)
- kkv (krotzkopf verkehrt)
- klar (klarsicht)
- magu (magu)
- modSP (modular serine protease)
- N (Notch)
- noc (no ocelli)
- Nrx-IV (Neurexin IV)
- numb (numb)
- ogre (optic ganglion reduced)
- pk (prickle)
- Pkn (Protein kinase N)
- PlexB (Plexin B)
- Psi (P-element somatic inhibitor)
- psq (pipsqueak)
- pzg (putzig)
- rols (rolling pebbles)
- rst (roughest)
- sano (serrano)
- sas (stranded at second)
- sdk (sidekick)
- shf (shifted)
- shg (shotgun)
- sinu (sinuous)
- sn (singed)
- so (sine oculis)
- Spt6 (Spt6)
- T48 (Transcript 48)
- tkv (thickveins)
- Tnks (tankyrase)
- Tollo (tollo)
- tsl (torso-like)
- ttk (tramtrack)
- uif (uninflatable)
- vari (varicose)
- wit (wishful thinking)
- wnd (wallenda)
